SMAD4 (SMAD family member 4)
Homo sapiens, TransmiR v3, literature

Activated microRNAs (13):
- hsa-mir-424: PMID 24636986
- hsa-mir-494: PMID 24859161
- hsa-mir-182: KGN, ChIP; HeLa, ChIP, Luciferase reporter assay; PMID 34287793, 31247272
- hsa-mir-210: LO2, Luciferase reporter assay; PMID 32155285
- hsa-mir-145: PMID 21712382
- hsa-mir-143: PMID 21712382
- hsa-mir-181b-2: PMID 25410655
- hsa-mir-139: human Tenon's fibroblasts;HEK-293T, ChIP, Luciferase reporter assay; PMID 30648255
- hsa-mir-503: PMID 24636986
- hsa-mir-181a-2: PMID 25410655
- hsa-mir-155: PMID 28359146, 27626488, 18794355
- hsa-mir-183: KGN, ChIP; PMID 34287793
- hsa-mir-574: feedback loop; PMID 28042090

Repressed microRNAs (8):
- hsa-mir-376c: PMID 25114173
- hsa-mir-302b: PMID 22988237
- hsa-mir-302a: feedback loop; PMID 22988237
- hsa-mir-450b: PMID 23665678
- hsa-mir-302d: PMID 22988237
- hsa-mir-367: PMID 22988237
- hsa-mir-302c: PMID 22988237
- hsa-mir-450a: PMID 23665678

microRNAs reported both ways (1):
- hsa-mir-96: KGN, ChIP; PMID 24375867, 34287793
